# glycine hydroxymethyltransferase activity

Organism: Macaca mulatta
Source: Gene Ontology annotations
Aspect: molecular function
Evidence codes: IBA biological aspect of ancestor; IEA electronic annotation

Catalysis of the reaction: (6R)-5,10-methylene-5,6,7,8-tetrahydrofolate + glycine + H2O = (6S)-5,6,7,8-tetrahydrofolate + L-serine.

Genes annotated directly (2):
- SHMT1 (serine hydroxymethyltransferase 1): enables, IBA; IEA
- SHMT2 (serine hydroxymethyltransferase 2): enables, IEA; IBA

Identifier: GO:0004372
Parent terms: is a hydroxymethyl-, formyl- and related transferase activity
